CA9 (Homo sapiens): relations recorded in MSigDB transcription factor motif sets

CA9 has its expression controlled by BACH2; GATA1; HIF1A [PMID 11156414, 12615703, 15184875, 20042640, 25351418, 28552779]; JUN; LEF1; MAZ; NFE2; PAX2; SMAD4; TCF3; TFCP2; TP53; ZIC2; ZIC3.